Organism: Caenorhabditis elegans
Source: WormEnrichr library GO Molecular Function 2018
Set type: genes annotated to a Gene Ontology molecular function

Genes (9):
nhx-1 nhx-2 nhx-3 nhx-4 nhx-5 nhx-6 nhx-8 nhx-9 pbo-4

Gene list: sodium:proton antiporter activity (GO:0015385)
